# cholesterol

Organism: Homo sapiens
Source: DSigDB
Evidence: text mining of abstracts

Genes named with it (189):
- AATF: PMID 23973658, 22850647, 21125317, 24184408, 20659351, 23688862
- ABCA1: PMID 23847008, 20425068, 21338792, 20158087, 19892847, 20338636
- ABCB11: PMID 20456485, 20456485, 20456844, 21628634, 23423529, 24817961
- ABCG1: PMID 21338792, 23290500, 21978921, 23185679, 23100511, 24612239
- ABCG8 (ATP binding cassette subfamily G member 8): PMID 22628034, 22378727, 21738715, 21738715, 23843831, 20659465
- ACACA: PMID 24878833, 22536284, 24366071, 24681146, 24814487, 23811683
- ACE: PMID 24325100, 20109118, 21290183, 19741541, 21706986, 23869738
- ACKR5: PMID 22552418, 24020822, 24020822, 20141600, 20382109, 20445733
- ACP2 (acid phosphatase 2, lysosomal): PMID 24158801, 20213554, 22870276, 23546002, 22036833, 21244832
- ACSM3: PMID 22817990, 20934152, 23652714, 21496869, 24469637, 21434892
- AGT: PMID 24206823, 20637058, 21312059, 21312059, 22505982, 21885993
- AKR1B1: PMID 20683646, 21977989, 20122449, 23497552, 20404538, 22279565
- ALB (albumin): PMID 19892414, 20538355, 21415139, 22449826, 20947533, 21896499
- APOA1: PMID 22805347, 23349207, 20924722, 23183507, 23183508, 22906470
- APOA2: PMID 23979938, 22384395, 21501035, 22303337, 24089247, 22627110
- APOA5: PMID 23509746, 24721317, 23452379, 22688093, 22688093, 20392444
- APOB: PMID 22650305, 22247256, 21059979, 21573056, 21573056, 22067612
- APOE (apolipoprotein E): PMID 22681517, 21344239, 21659625, 24446209, 21085570, 21149810
- APP: PMID 24607141, 21257714, 21257714, 20304095, 22414021, 21708455
- ASRGL1: PMID 20060029, 23914630, 23202923, 24588573, 23035822, 20863869
- ATP1B1: PMID 23044092, 20154147, 22936193, 24113832, 24113832, 20181874
- ATP8A2: PMID 20338636, 22159316, 23290500, 21967049, 21982483, 21922121
- AURKB: PMID 22289360, 21314610, 23885018, 20427669, 21518774, 22796523
- BBS9: PMID 24823889, 21535586, 20564433, 23397139, 23107117, 20073608
- BCL2: PMID 21548213, 21125317, 22383704, 21554199, 22227066, 22044627
- BFAR (bifunctional apoptosis regulator): PMID 23688559, 20569093, 22628034, 22542490, 19913492, 22094889
- BRD2: PMID 20813361, 23285185, 21880799, 21183657, 23926548, 22581459
- CAD: PMID 20619472, 22315677, 23888546, 20497559, 21418030, 22277951
- CASP3: PMID 23797037, 23213208, 24834027, 24160195, 21538060, 23353865
- CAV3: PMID 21801290, 23899671, 24322749, 24322749, 22411318, 23027578
- CBL (Cbl proto-oncogene): PMID 22174394, 23454216, 21912424, 22190905, 21882481, 22500729
- CCL4L2: PMID 25001938, 24746987, 24568669, 20833838, 22971151, 21909126
- CD4: PMID 20352287, 22155918, 21395964, 20626901, 23846690, 22808029
- CD40LG: PMID 24286009, 23768376, 20972697, 20674561, 22158965, 21485068
- CD68: PMID 22409520, 24036126, 20951679, 22446027, 20426797, 24047346
- CDT1: PMID 24311389, 20650928, 24354179, 24624364, 21389634, 20494111
- CEACAM1: PMID 24465160, 22257906, 20535607, 24801588, 23527588, 20579398
- CETP (cholesteryl ester transfer protein): PMID 21430561, 20200605, 22465158, 22650305, 23024287, 21798542
- CFDP1: PMID 24527995, 23850851, 19812052, 19801147, 21411718, 21411718
- CHDH: PMID 20824362, 20649077, 22776869, 21674176, 21816117, 21539146
- COX8C: PMID 22812254, 22505149, 21371318, 24036494, 21440016, 20651282
- CSF2: PMID 24027056, 20658997, 22058424, 20159029, 23100083, 25060667
- CSH1: PMID 20684512, 23442645, 21791551, 23221720, 23246413, 20623425
- CSN2: PMID 21567415, 24425916, 20699550, 23486231, 22417359, 23763670
- CST3: PMID 20879967, 23378299, 24405542, 22939803, 21928225, 21785225
- CYGB: PMID 20500765, 20872696, 22647881, 21556763, 22844722, 24582860
- CYP11A1: PMID 20500765, 24124589, 21050853, 20531483, 22861003, 21164254
- CYP2B6: PMID 22647881, 24233188, 21109707, 21471209, 23475669, 21147774
- CYP2C8: PMID 20500765, 21556763, 23175694, 22847201, 23360109, 24595680
- CYP46A1: PMID 20559650, 20559650, 20502497, 21729100, 23167762, 19647891
- CYP7A1: PMID 22232236, 21855537, 22542490, 23112918, 20607063, 21489953
- CYREN: PMID 22495346, 21921260, 19996863, 21035552, 20979735, 22846223
- DDR2: PMID 24709906, 21039401, 22897063, 24752595, 23024286, 22092715
- DECR1: PMID 22056482, 21411718, 22442701, 20734327, 22309437, 20502003
- DHCR7: PMID 22917620, 20670678, 22480142, 24296449, 23859856, 21402677
- DHFR: PMID 22536284, 23984516, 21224484, 24634394, 22019852, 21820413
- DIANPH: PMID 21299554, 21274280, 21742396, 22500388, 20922555, 23442256
- EDN1: PMID 22057138, 21677123, 23315480, 23985981, 20022108, 20941830
- EPHB2: PMID 21943646, 21315038, 23357790, 23467882, 20675591, 19949102
- EREG: PMID 22253025, 20147702, 22138241, 22316047, 20444432, 22324811
- ESR1: PMID 22366074, 23632384, 22761311, 24280555, 19951012, 23063783
- F3: PMID 21852667, 22240376, 24559005, 20190238, 22951150, 24401520
- F9: PMID 20412272, 22480915, 21544859, 24859266, 24784951, 22435370
- FABP4: PMID 23454216, 21187453, 22174896, 23108115, 22490689, 22046439
- FADS1: PMID 21444760, 25102070, 23396965, 23396965, 23945440, 24890013
- FBRS: PMID 20619472, 21194258, 24516490, 23053784, 22314453, 23853652
- FGF21: PMID 21889884, 21889884, 24705745, 24705745, 22863805, 21123446
- FTH1: PMID 21986285, 21561085, 22091758, 21640350, 21829488, 22246084
- G6PC1: PMID 23123463, 23831100, 19610026, 19610026, 19837152, 19837152
- GCG: PMID 23203768, 20729015, 23829656, 23829656, 21371430, 21371430
- GCK: PMID 20828104, 24861550, 21170076, 20532656, 20616537, 21848989
- GGH: PMID 21658091, 23926406, 21567902, 24926461, 24738516, 21093334
- GGT2P: PMID 22964906, 20797475, 19967717, 20573848, 20090360, 20814859
- GINS1: PMID 22066791, 24467738, 22146564, 22080734, 21357424, 21468588
- GLI2: PMID 19547978, 25073644, 21177161, 24732347, 24603323, 20406651
- GP6: PMID 22105644, 22174394, 23726366, 21217164, 21882481, 24974585
- GPX1: PMID 20664222, 20356081, 20482284, 22586505, 23307840, 22749175
- GYPE: PMID 21802309, 24900587, 22416852, 21105984, 22555810, 22555810
- HBB: PMID 21888988, 22320854, 23748760, 21817002, 24433451, 22690970
- HDL3: PMID 24931711, 22128321, 22329432, 21527752, 22984960, 24738490
- HFE: PMID 21712389, 21356516, 22869373, 25101846, 22622234, 22964455
- HLP: PMID 23948760, 23674608, 20231858, 23819210, 22732193, 20952551
- HMGCL: PMID 23819435, 22692312, 22975205, 22798447, 23457133, 22654671
- HMGCR: PMID 24835314, 23696639, 23696639, 23832331, 22654671, 22352916
- HMOX1 (heme oxygenase 1): PMID 20877690, 24048247, 23440938, 18597895, 18597895, 23641512
- HP: PMID 21569504, 24743688, 24731630, 24792789, 24223947, 21330171
- HPD: PMID 21060819, 20335506, 22479487, 24384733, 24109233, 23986592
- HSD11B1: PMID 20651418, 22973732, 22560327, 21940945, 21099018, 20615262
- HSD17B4: PMID 20450572, 21045731, 23364256, 24567489, 24735479, 22437088
- ICAM1: PMID 22629316, 23033374, 20449535, 23057424, 23415431, 22351665
- IFNG: PMID 22966721, 22966721, 24843739, 21208674, 21238619, 21526094
- IGF1: PMID 23194526, 23428613, 20356932, 24530470, 24895630, 23233113
- IGFBP1: PMID 20926529, 20176498, 22761311, 24804205, 24924229, 24924229
- IGLL1: PMID 22044195, 24724001, 21947629, 24034757, 23485570, 24626517
- IGLL2P: PMID 22466562, 23486978, 23140880, 24048486, 24881545, 21545396
- IGLL3P: PMID 21944675, 25049476, 21784375, 22718372, 22835217, 24827683
- IL10: PMID 20124762, 20858385, 24727230, 24979250, 21704157, 20617687
- IL18: PMID 21437204, 21437204, 21931227, 20940516, 20940516, 20422882
- IL1B: PMID 20348217, 20348217, 20360618, 22323762, 20206266, 21307135
- IL2: PMID 23533491, 21616133, 21921201, 22345277, 23458443, 22303712
- IL4 (interleukin 4): PMID 23100511, 21410716, 20580039, 20580039, 24796054, 23766027
- IL6: PMID 23102181, 23102181, 22984598, 21852667, 21818333, 23440253
- INS: PMID 21681071, 20450389, 22288927, 20645808, 21410984, 20142823
- INSR (insulin receptor): PMID 22024024, 23775687, 20195924, 22465916, 21977449, 21511451
- IRF6: PMID 20418256, 20876296, 23107157, 24288751, 24551241, 23431457
- IRS4: PMID 22994406, 24634394, 21353221, 21575630, 23018177, 24504452
- ISYNA1: PMID 23867501, 20554900, 21983218, 20522983, 20426797, 22791701
- JPH3: PMID 22128321, 22329432, 21527752, 21109246, 21354572, 21251287
- KAT5: PMID 20221874, 24124425, 22329548, 20221873, 23834345, 23834345
- KRT6B: PMID 22456044, 21703328, 23846690, 19081646, 22396695, 23930797
- LCAT: PMID 23078883, 23063777, 21914797, 23912995, 22090275, 22773698
- LDHA: PMID 21554812, 23798086, 22280526, 22503361, 23033993, 23365740
- LEP: PMID 20136469, 20037492, 20527637, 20645808, 20148909, 22466562
- LINC01194: PMID 20456815, 21733319, 21902857, 24655480, 21470820, 20100374
- LIPE (lipase E, hormone sensitive type): PMID 21697390, 23143624, 21103884, 24037271, 24259533, 22842588
- LIPG: PMID 21933777, 24479875, 21424685, 19780863, 22240910, 21816559
- LNPEP: PMID 21865171, 21840653, 20563525, 22957793, 24598142, 24266407
- LPL: PMID 23857172, 21980507, 20616609, 23337350, 23105935, 24212298
- MAPK3: PMID 23704936, 21660958, 21255851, 21471725, 20561599, 22564244
- MBTPS1: PMID 20605451, 24516383, 21719679, 21719679, 21537467, 22291021
- MMEL1: PMID 22371058, 21763287, 25020633, 21457388, 22969824, 21485068
- MMP2: PMID 22888742, 21689423, 21689423, 21689423, 19940766, 23890351
- MMP9: PMID 22445924, 22031601, 23819214, 21767608, 23751409, 20388376
- MPO: PMID 22267330, 20565928, 20385548, 24212729, 19679832, 21121810
- MTOR: PMID 19888915, 22207336, 24214142, 21428927, 20176935, 20544018
- MTR: PMID 22984598, 21858135, 20395637, 23581473, 21849177, 22795651
- NAMPT: PMID 25068448, 22710477, 19427623, 19184512, 21963513, 22449661
- NONO: PMID 21047680, 23836106, 22109549, 22832107, 20704827, 21677123
- NPC1: PMID 21048217, 24290752, 20674853, 20416299, 19566836, 20213549
- NPC2: PMID 20416299, 19566836, 20213549, 22065762, 22872701, 21412152
- NR3C1: PMID 21723510, 24616258, 23546306, 24845185, 22236481, 22364507
- NR5A2: PMID 20044028, 21949357, 22266285, 22266285, 22766106, 21194563
- NUCB2: PMID 22585786, 23658362, 19941679, 20935142, 21841087, 23656707
- OPTN: PMID 20816051, 20674853, 21824142, 20301106, 22105655, 20687479
- PCSK9: PMID 24363374, 22610724, 22611251, 24366071, 22519528, 23380568
- PGD: PMID 20420434, 22580900, 20037595, 22454476, 23935478, 21334438
- PHETA1: PMID 20403694, 20460577, 20460577, 24163426, 22228367, 22162806
- PITX1: PMID 23735837, 22253025, 20861619, 22858184, 23853616, 22718794
- PLA2G7: PMID 20186990, 22447189, 22447189, 23767446, 23767446, 20435228
- PLAT: PMID 24488442, 20224058, 23493734, 24424334, 22261711, 24135558
- PLTP: PMID 23680781, 21365262, 20024959, 20511449, 20543142, 22659061
- PLXNA3: PMID 20530658, 20057161, 21633961, 21595834, 21989074, 24259389
- PNPLA3: PMID 20662153, 20538139, 20375206, 19713947, 20008076, 19496970
- POLR2D: PMID 19910832, 22426023, 22426023, 20467889, 23734806, 22642310
- POMC: PMID 22492693, 23452940, 19921409, 22472479, 23511897, 21356276
- PON2: PMID 21514284, 20221874, 21755523, 23768826, 23004342, 21310370
- PPARA: PMID 22336959, 21812270, 24439163, 20393989, 20473378, 20363309
- PPARG: PMID 23749693, 20158087, 20158087, 20476551, 23570718, 21739698
- PRDX2: PMID 23793622, 23201722, 21044650, 21967049, 24144990, 20627678
- PRL: PMID 19968829, 20190161, 22654788, 21241460, 23983946, 24381652
- PTH: PMID 22964567, 21894033, 24362233, 21705098, 24747109, 24662176
- PTK2B: PMID 21428927, 22991457, 22534065, 22632897, 21152874, 23008133
- RAPGEF5: PMID 20097344, 24198448, 24610925, 20450722, 23704285, 24402110
- RETN: PMID 24404977, 24067537, 24430788, 20413173, 21993080, 20694300
- REXO1L1P: PMID 19577313, 22828860, 20579528, 23065833, 22810096, 23721986
- RHO: PMID 21146228, 22917892, 24526435, 20530658, 19969596, 19815280
- RNASEH2A (ribonuclease H2 subunit A): PMID 20619839, 23038769, 23108115, 23063684, 20851100, 23350547
- ROCK1: PMID 21307094, 20378830, 21755675, 22289549, 21737782, 23660620
- ROS1 (ROS proto-oncogene 1, receptor tyrosine kinase): PMID 21325819, 24028627, 22951391, 20060027, 20661293, 24027582
- SCARB1: PMID 25049604, 22384395, 23091409, 20562441, 22583964, 23426703
- SCD (stearoyl-CoA desaturase): PMID 20884843, 24324720, 23715721, 21255618, 20077421, 23516438
- SELE: PMID 24399454, 20666515, 20666515, 24065166, 20004427, 23269286
- SERPINB2: PMID 21654701, 19307033, 19307033, 20205861, 20205861, 22613596
- SHBG: PMID 23326331, 20061983, 24567582, 20690069, 21939502, 21417560
- SIL1: PMID 23322215, 24351096, 24533913, 21233396, 21868743, 20836995
- SLC17A5: PMID 24552389, 21364936, 24454511, 22404808, 23202923, 24189758
- SLC25A20: PMID 22531117, 24594983, 23166811, 24614900, 21245418, 19650122
- SLC2A4: PMID 24140466, 23815341, 21640714, 22002007, 21409411, 22434076
- SLC52A2: PMID 20683944, 23519392, 24329114, 23678871, 21801835, 21596433
- SLC7A1 (solute carrier family 7 member 1): PMID 21671979, 22413035, 22586505, 20565928, 20688754, 24218190
- SMPD1: PMID 22479662, 22517914, 21214551, 22677383, 21737687, 22558302
- SOD1: PMID 20666864, 23275728, 21941605, 22820419, 22490197, 21506422
- SOX9: PMID 20883804, 23914732, 23684818, 22088322, 20584649, 21472354
- SREBF1: PMID 23981283, 20385828, 22707265, 23774190, 22586629, 23403193
- SREBF2: PMID 21459322, 20541520, 22414021, 23112918, 22985732, 19965601
- ST3GAL4: PMID 24007742, 23492733, 22470893, 22116046, 24250639, 22546654
- STAR: PMID 22575868, 22575868, 24053410, 21600210, 23347875, 20213553
- TAS2R62P: PMID 21483097, 23205014, 20064601, 21170692, 20409334, 20497909
- TLR4: PMID 21810617, 22685597, 24625920, 24625920, 19183246, 23840960
- TNF: PMID 23802041, 20188063, 21331060, 21093941, 21704157, 21255931
- TP53: PMID 23289388, 23289388, 20149373, 23159286, 20630092, 21269060
- TPM3: PMID 22580900, 24511105, 24045943, 23639358, 23273182, 23356586
- TRAPPC9: PMID 20109443, 22348614, 22378763, 22378763, 22348611, 20694229
- TTR (transthyretin): PMID 24401520, 21272396, 23933923, 22012298, 21791560, 23669258
- UBL4A: PMID 23569995, 22840449, 22355067, 20484601, 20484601, 22889874
- VCAM1: PMID 23033374, 21138606, 23413431, 23234432, 23057424, 21487493
- VEGFA: PMID 20346106, 22574978, 25020615, 22723445, 22209952, 22697067
- VWF (von Willebrand factor): PMID 25031606, 21862014, 22535718, 21863647, 22199322, 21744291
- ZNF273: PMID 22078872, 20208359, 20510408, 20512230, 21629337, 24575141
